microRNA set: ARSD
Species: Homo sapiens
Database: miEAA, miRTarBase mature

microRNAs (25):
hsa-miR-1182, hsa-miR-1207-5p, hsa-miR-124-3p, hsa-miR-1250-3p, hsa-miR-129-5p, hsa-miR-153-5p, hsa-miR-193a-5p, hsa-miR-200c-5p, hsa-miR-3120-5p, hsa-miR-331-3p, hsa-miR-3664-5p, hsa-miR-3714, hsa-miR-3910, hsa-miR-4477b, hsa-miR-4714-5p, hsa-miR-4763-3p, hsa-miR-506-3p, hsa-miR-514a-5p, hsa-miR-550a-3p, hsa-miR-550b-3p, hsa-miR-6808-5p, hsa-miR-6888-3p, hsa-miR-6893-5p, hsa-miR-7856-5p, hsa-miR-940
